Organism: Homo sapiens
Source: ChEA3 tissue library, hematopoietic
Content: genes co-expressed with the factor in samples of this tissue

Co-expressed genes (300):
AADACL4, NMNAT1P3, SCN2A, RP5-925F19.1, ABHD17AP8, FGF7P2, AC073135.4, RP11-822E23.5, MTCO1P43, SNRPCP17, RP11-358N4.3, OR7A3P, LINC02572, RP11-312J18.7, HNF4A, NKX3-1, OR6Q1, GS1-541M1.2, FOSL1P1, TLR12P, RP11-12D5.2, GLUD1P4, SMCP, ZNHIT1P1, ENPP7P1,
RP11-790I12.3, CEACAMP8, KRTAP4-11, FAM201B, KCNJ3, RP11-241F15.5, RP11-1281K21.9, RP1-85D24.1, RP11-159K7.1, HLA-F, MAGEB17, VN1R69P, SMIM10L2B, RP1-85D24.2, LOC102724560, DUX4L33, NEFMP1, RP11-754I20.1, CLUHP2, CLDN17, C6orf15, EDDM3DP, AP000889.2, AC006160.8, RP11-589C21.1,
CCDC166, RPS29P28, AF238380.8, RP11-380I10.3, SUCLA2P2, KRT18P47, POLR3KP2, KRT19P4, BX072566.1, ANKRD26P2, KRT18P24, ZNF735, POTED, CYP2A7P1, GJE1, RNF225, CACNG5, RP1-85D24.3, RP5-1049G16.4, KNOP1P3, OR1N1, GBA2, REXO1L3P, AC125634.1, OR11H2,
CIMAP1D, FRG2KP, KBTBD13, NPAS4, RP11-746P2.5, RP11-326E7.1, TAAR2, CLUHP1, TXNL1P1, RP11-26H16.4, GAPDHP37, MTND5P40, PRIMA1, EIF4EBP2P1, PRAMEF6, BCAS2P3, AC010642.2, FOXG1, RP11-366M4.14, PPP1R17, RP11-286H14.1, DUX4L29, ZNF829, SRIP3, POTEF,
RP11-88L20.1, RP11-118N24.2, AC110620.1, DUX4L32, AC096553.5, RP11-401E5.2, C3orf62, TEX36, MTND6P11, AC018865.5, CTD-3116E22.6, SLC46A2, RP13-565O16.2, CTC-412M14.6, OR5AK2, GPRC5A, AC138517.5, DRAM2, FOSL1, ACTG1P9, FAM47E, ZIC3, KRT8P27, APOOP1, RP11-564C24.1,
NFATC3, CDH16, ZKSCAN5, RP11-347J14.4, DMBT1, MRGPRX1, PON2, ARL13B, NME5, CYP2C9, DNM1P34, FGFR3P5, DOCK11, RP11-726G23.12, VDAC2P4, OR4A41P, RPRM, CTD-2356P16.6, ASB7, DKKL1P1, PRR13P7, SALL1, DKK4, AC006483.5, RP11-151G12.2,
SRIP2, APCDD1L, PEG10, WWC1, NBEAL1, FERMT2, IRS4, TRBV6-9, PPP1R2B, BHLHE22, USP44, SP9, RP11-123G9.1, ITLN2, LYPD6, SFRP2, COL4A6, EVX1, POLR1HASP, RP11-144G6.13, DCP1A, RP11-179G8.1, SLCO2A1, OR6D1P, ENSAP1,
CYP2A6, TRPM3, NKX1-2, DNAH17, VN2R9P, LIN28A, PODXL, DIO3, CTD-2345H1.1, GCK, TUBA3GP, MYORG, NKAIN1P1, RP11-146D12.5, SMIM10L2A, CICP8, CELA3A, RP11-756P10.7, SOX17, SHISA6, FBN2, KRT16P2, RP13-147D17.1, NEB, FAM47E-STBD1,
RP11-276H19.4, CBS, COL26A1, PRTG, CAMSAP3, AC005041.11, RP11-421K23.1, ARHGEF10, CHAF1B, RP11-143E21.1, MAP4K2, MYL7, KRT16P1, KLRG2, ACTBP14, CLDN6, RP11-428P16.2, ZNF471, OR7E101P, SP5, RTN4RL1, TENM3, SHISA3, COX6CP6, TPH2,
MATN3, PCMTD1P3, GPRC5B, FTH1P2, GLI3, CMC2, OR5H8, SP6, KRT16P3, SPATA31F3, SRGAP1, CDX2, DUX4L18, NTS, FA2H, ARHGAP40, NLRC5, SORCS1, HSPA8P6, PSMB11, LRRK1, ENPP7P4, CHN1, OR5H5P, HSD3B1,
RP11-261C10.8, VGLL3, AC002486.2, PRR20A, PRR20B, PRR20D, PRR20E, RP11-46H11.2, RP11-439K3.4, SIGLEC28P, NUTM1, ECE1, RP11-401N16.2, IL10, TRIM40, IL1RAP, LHX1, PRR20C, HAND1, GABRQ, SEC14L3, BAMBI, RP11-195C7.3, LRRN1, KDM2B,
GJA1, CCKBR, TRIM60P9Y, PPATP2, KRT8, SPDYE16, COL11A1, TARM1, CLPTM1L, TUBBP10, TMEM184B, BMP4, SBF1P1, CSMD2, RPAP2, ZNF713, SOWAHB, APLNR, COL9A2, AL023806.1, IL27, SCD5, RP11-240B13.2, EYA2, PTPRU

Transcription factor: DMRTA2 (DMRT like family A2)
